peptidyl-proline dioxygenase activity
Aspergillus nidulans FGSC A4, Gene Ontology annotations

Catalysis of the reaction: peptidyl L-proline + 2-oxoglutarate + O2 = peptidyl hydroxy-L-proline + succinate + CO2.

Identifier: GO:0031543
Parent terms: is a 2-oxoglutarate-dependent dioxygenase activity; is a catalytic activity, acting on a protein
Aspect: molecular function
Evidence codes: IBA biological aspect of ancestor; IEA electronic annotation

Genes annotated directly (1):
- ANIA_07554 (oxidative DNA demethylase): enables, IBA; IEA
